Penttinen-Aula syndrome
Homo sapiens, Enrichr library Rare Diseases AutoRIF ARCHS4 Predictions

Set type: genes associated with a disease
Resource: https://amp.pharm.mssm.edu/geneshot/

Genes (200):
ABL1, ACTN1, ACTN4, ADAM33, ADAM9, ADAMTS2, ADGRA2, AEBP1, ANGPTL2, ANXA6, ARHGEF17, ATP2B4, B3GNT9, BGN, BMP1, C1R, C1S, CALD1, CAPN2, CAVIN1, CCDC80, CD151, CD248, CD81, CDC42BPB,
CDH11, CHPF, CHPF2, CKAP4, CLIC4, CLMP, CNOT12, COL12A1, COL14A1, COL15A1, COL16A1, COL1A1, COL1A2, COL4A2, COL5A1, COL5A2, COL6A1, COL6A2, COL6A3, COPG1, COPZ2, CREB3L1, CRIM1, CRTAP, CSPG4,
CTHRC1, CTNNA1, CYB5R3, CYBRD1, CYTH3, DDR2, ECE1, EFEMP2, EHD2, ELN, EMILIN1, EMP1, EPAS1, EVC, EXT1, FBLN1, FBLN2, FBLN5, FBN1, FKBP10, FKBP9, FLNA, FN1, FRMD6, FSTL1,
GALNT2, GAS6, GNG12, GPC1, H6PD, HDLBP, HEG1, HTRA1, IGFBP4, IGFBP6, IGFBP7, IL1R1, IL6ST, ISLR, ITGB1, ITGB5, ITGBL1, JCAD, KANK2, KIRREL1, LAMA2, LAMA4, LAMB1, LAMB2, LAMC1,
LAMP1, LASP1, LGALS1, LOX, LOXL1, LOXL2, LRP1, LRP10, LRRC32, LTBP1, LTBP2, MAP3K6, MARVELD1, MFAP4, MFGE8, MMP14, MMP2, MRC2, MRGPRF, MVP, MXRA5, MXRA8, MYH9, MYL9, MYLK,
MYO1C, MYOF, NBL1, NDST1, NEK7, NFE2L1, NIBAN2, NID1, NID2, NOTCH2, NUCB1, OSMR, PALM2AKAP2, PAMR1, PARVA, PCOLCE, PDGFRB, PDLIM7, PLOD1, PLXNB2, PODN, PRRX1, PTK7, PXDC1, PXDN,
QSOX1, RAB11FIP5, RCN3, RECK, RHOC, RNH1, RRAS, RRBP1, SCARF2, SDF4, SEC24D, SEC61A1, SERPINH1, SH3PXD2A, SHC1, SLC12A4, SLC39A13, SLC39A7, SLIT3, SMTN, SNX33, SOD3, SPARC, SRPX, SSC5D,
SURF4, SYDE1, SZRD1, TAGLN, TBC1D2B, TFE3, TGFB1I1, TGFBR2, THBS2, TIMP2, TLN1, TMBIM1, TMEM119, TNS1, TNS2, TNS3, TPM4, TRAM2, TSPAN4, TWIST2, VASN, WDR1, ZCCHC24, ZDHHC5, ZNF469
